# thymidine phosphorylase activity

Organism: Sus scrofa
Source: Gene Ontology annotations
Aspect: molecular function
Evidence codes: IEA electronic annotation

Catalysis of the reaction: thymidine + phosphate = thymine + 2-deoxy-D-ribose 1-phosphate.

Genes annotated directly (1):
- UPP2 (uridine phosphorylase 2): enables, IEA

Identifier: GO:0009032
Parent terms: is a pyrimidine-nucleoside phosphorylase activity
